IRF4 MYELOMA INDUCED LYMPHOCHIP
Homo sapiens, SignatureDB (Staudt laboratory)

Genes (124):
ACP1, ADAM9, AIMP1, ATF4, ATP5F1D, ATRX, AURKA, AVL9, AXIN1, BCL2, BMI1, BMP6, BNIP2, C12orf57, CASP3, CCNC, CCPG1, CD38, CDK6, CEBPZ, CENPF, CTR9, CYCS, CYP51A1, DDIT3, DDR2, DEPDC1, DNAJB9, DNAJC10, DUSP5, E2F5, EIF2S2, EIF3E, ELL2, ELN, FADS1, FAR1, FRMD6, FYN, GARS1, GLS, GNG10, GOLGA7, GRSF1, HMGB1, HMGCR, HMMR, HSP90AA1, HSP90B1, IDH1, IDI1, IFI16, IFNAR1, INSIG1, IRF4, ITGA4, ITGB7, ITPR2, JUP, KRAS, KTN1, MACROD2, MALAT1, MAN2A1, ME2, MKI67, MMD, MNAT1, MYB, NAMPT, NFIL3, NR4A1, OSBPL8, PAICS, PAIP2, PDCD10, PDIA4, PDS5A, PIM2, PNP, PPP1R2, PPP2R5C, PRDM1, PRPF40A, PRP4K, PTPN22, PTPN6, RAD21, ROCK1, RPP30, SC5D, SCD, SEC61A2, SEC62, SEPTIN11, SEPTIN7, SERF1A, SLAMF7, SNRK, SP3, SQLE, SREK1IP1, SRPK1, ST3GAL1, STAG2, STK38L, STRBP, SUB1, SUMO1, TBC1D14, TCEA1, TCERG1, TDG, TNFAIP3, TNFRSF17, TPR, TRAM1, UAP1, UBE2B, UBE2H, UBE2J1, UCK2, USP9X, NSD2
